BNC2 (basonuclin zinc finger protein 2)
Homo sapiens, ChEA3 tissue library, ovary

Content: genes co-expressed with the factor in samples of this tissue

Co-expressed genes (300):
SSX5, ABCB5, FNIP2, PLCE1, TCF21, CSMD1, IGHVIV-44-1, PKNOX2, CDK12, PPP1R21, ZNF462, RREB1, HBA2, RP11-404F10.5, CAMK4, BRWD1P3, TIRAP, SKIDA1, ZFHX3, CSF2RBP1, KEL, SPN, NPIPB4, ZNF652, NOS1,
TMCO5B, CHRM2, FAM78B, FLI1, CH17-38B12.4, CHRNB1, TBX4, LST1, ADCY10P1, ALDH7A1P2, ANKRD44, RP11-638L3.2, IRX1, SVEP1, CLRN2, SBK1, NKD2, OR7E8P, FAM90A10, CD99P1, FERMT3, NUS1P1, OR51I1, SRGAP2, NHSL2,
KSR2, OR2A12, CD300E, FAM27E3, PTPRQ, KDR, WFDC10B, GABRA2, CFAP97D1, RYR2, RPL7L1P4, SPDYE20P, MECOM, AC091813.2, CCDC13, EXOGP1, KRT72, IL16, PDZD2, CREB5, OR10R3P, SEPTIN4, DHFR2, SOX10, GALNTL6,
OR51F5P, GABRG1, CD22, ARPP21, RP11-333A23.2, TNS2, OR8H1, RP11-565H13.3, ARL2BPP1, GABRA3, EPHA1, MTND4LP10, ERICH6B, TLL1, ALDH1A2, TNXB, RP11-97N10.1, BTN1A1, RP11-419M24.5, FILIP1L, OR52I1, MC2R, RP11-512N21.1, SLC1A7, USF3,
ZNF724, MEDAG, ARF1P2, RBM33, ABCA17P, PDGFD, RP11-747H12.1, RP1-4G17.5, MYL10, KRT8P23, RP5-964H19.2, IGKV1D-17, RP3-497J21.1, THBD, TRPS1, RP11-560A7.1, RP11-510M2.4, LRP2, RP11-549A6.1, RRP7BP, MTND1P11, ASS1P1, OR51H2P, MED28P8, DYRK1A,
RP11-1109M24.15, GRIA3, TBC1D26, CDH22, GARIN5B, KRTAP10-13P, ITLN2, BTF3P4, FCN1, KDM3A, AMELX, SUMO2P17, HLA-V, ZNF483, RP6-218J18.2, KCNC4, FIG4, RP5-901A4.5, SLC20A1P2, LGALS7, KRT26, PTCRA, CICP11, ZNF407, CH507-254M2.4,
AC018442.1, USP16, SYT10, RYR1, RP11-397E7.4, KRTAP5-9, MMACHC, DOCK11, RP11-1023L17.1, CTD-2258A20.3, SLC25A5P5, LDC1P, RP11-140K17.2, CHCHD2P7, RP11-296P7.4, KIF21B, SSTR4, WFIKKN1, GGN, SLC5A5, OSCAR, IFNL4, RP11-420H19.1, LDB3, BEND3P2,
LSM1P1, GOLGA2, PSTPIP1, NAV3, SMG1P7, TCEANC, GGTLC1, MTCO1P51, RP11-794P6.2, RP11-475E11.2, PPM1K, SHPRH, PARD3B, RP11-677O4.4, UPK3B, IGSF9, C6orf47, RP11-90P16.1, RP11-807H22.5, CCDC32, SDAD1P4, RPH3A, YBX1P7, Z95704.3, NLRP1,
USP26, ZBED8, EEF1DP5, PCDH17, FRY, OR6T1, PGA3, CICP20, MARK2P6, EPCIP, BCL11B, CCDC154, RUNX1T1, ATRIP, TEDDM1, TAFA1, SMPD3, MUC3A, EDARADD, NDNF, RRN3P1, GRAP2, TSNARE1, SEMA5A, SPRR2F,
P2RX6, BCAM, CTC-281F24.5, GZMM, RP11-355I22.8, LIMD2, ATG2A, SPHK1, BICDL1, CELF2, ANOS2P, WDR81, BMP10, MYO5BP3, SYDE2, DLGAP3, AC006509.4, SLC22A8, CNGA4, NLRC3, SLC49A3, USP17L18, MNT, SERTM1, AKIRIN1P1,
PNPLA4, BAZ2A, SPATA31B1P, ABI3BP, CALCOCO1, FRAS1, OR10G5P, LYL1, PRRX1, IL5RA, CCDC144BP, PF4, LHX9, RP11-56H16.1, OR5P1P, KCNB2, BAZ2B, NKD1, ATP8A1, CMYA5, ZBTB14, MTRNR2L6, CNGA1, SCTR, FXYD1,
SHFL, IGHVII-15-1, CRYAA, ZC3H6, ITLN1, OR2A5, PPEF1, C20orf204, ITGA8, MRE11, PDE10A, LAMA4, MIOXP1, AC092570.4, ITPR2, COL16A1, RAB37, CLCN3, RP11-551L14.4, SLC9A9, SH2D7, PLEKHG7, MEF2C, PURA, DTNA
